Organism: Homo sapiens
Source: Enrichr library GWAS Catalog 2025
Set type: genes mapped to variants associated with a trait
Resource: https://www.ebi.ac.uk/gwas

Genes (13):
- FAM131C (family with sequence similarity 131 member C)
- GTF2F2 (general transcription factor IIF subunit 2)
- MAPK4 (mitogen-activated protein kinase 4)
- NBAS (NBAS subunit of NRZ tethering complex)
- NFATC1 (nuclear factor of activated T cells 1)
- ROR1 (ROR family WNT receptor 1)
- SNX6 (sorting nexin 6)
- SOX5 (SRY-box transcription factor 5)
- SYNJ2BP (synaptojanin 2 binding protein)
- TACC2 (transforming acidic coiled-coil containing protein 2)
- TCF7L1 (transcription factor 7 like 1)
- TEKT5 (tektin 5)
- ZNF500 (zinc finger protein 500)

Gene set: NORMAL FACIAL ASYMMETRY (ANGLE OF SURFACE ORIENTATION SCORE)
